Organism: Arabidopsis thaliana
Source: Gene Ontology annotations
Aspect: biological process
Evidence codes: IMP mutant phenotype

Genes annotated directly (2):
- ARF1A1C (Ras-related small GTP-binding family protein): involved in, IMP PMID:24369434
- UGT84B1 (UDP-glucosyl transferase 84B1): acts upstream of or within, IMP PMID:32868079

Further genes annotated to more specific terms (21):
IDD16, ADS1, MEE45, SPL2, LEC2, WAT1, RVE1, SPL11, SGR5, SPL10, YUC8, AT3G23750, PLC2, AT3G46110, PIF4, IDD14, ASA1, ASB1, ANT, AT1G80360, PIL6

GO term: regulation of auxin metabolic process
Any process that modulates the frequency, rate or extent of the chemical reactions and pathways involving auxins, plant hormones that regulate aspects of plant growth.
Identifier: GO:0090354
Synonyms: regulation of auxin metabolism
Parent terms: is a regulation of hormone metabolic process
Regulates: regulates auxin metabolic process
Child terms with annotated genes: regulation of auxin biosynthetic process (17); positive regulation of auxin metabolic process (8); negative regulation of auxin metabolic process (4)
